sphingolipid biosynthetic process
Candida dubliniensis CD36, Gene Ontology annotations

The chemical reactions and pathways resulting in the formation of sphingolipids, any of a class of lipids containing the long-chain amine diol sphingosine or a closely related base (a sphingoid).

Identifier: GO:0030148
Synonyms: sphingolipid anabolism; sphingolipid biosynthesis; sphingolipid formation; sphingolipid synthesis
Parent terms: is a sphingolipid metabolic process; is a lipid biosynthetic process
Child terms with annotated genes: ceramide biosynthetic process (1); sphingoid biosynthetic process (1)
Aspect: biological process
Evidence codes: IEA electronic annotation

Genes annotated directly (2):
- SUR2 (sphingosine hydroxylase): acts upstream of or within, IEA
- DES1 (Des1p): acts upstream of or within, IEA

Further genes annotated to more specific terms (1):
- LAC1 (Lac1p)
